Organism: Xenopus laevis
Source: Alliance of Genome Resources disease annotations
Evidence codes: IEA electronic annotation

Associated genes (2):
- cachd1.L (cache domain containing 1 L homeolog): implicated via orthology, IEA based on CACHD1 (Hsa)
- cachd1.S (cache domain containing 1 S homeolog): implicated via orthology, IEA based on CACHD1 (Hsa)

Disease: Davis-Wells syndrome
A syndrome characterized by mild cognitive impairment, dysmorphism featuring oculoauricular abnormalities, and developmental defects involving genitourinary and digestive tracts that has material basis in homozygous or compound heterozygous mutation in the CACHD1 gene on chromosome 1p31.
Identifier: DOID:0070692
Parent terms: is a autosomal recessive disease; is a syndrome
